atrial heart septal defect 1
Rattus norvegicus, Alliance of Genome Resources disease annotations

An atrial heart septal defect type 1 associated with variation in the region 5p.

Identifier: DOID:0110106
Synonyms: ASD1; atrial septal defect 1
Parent terms: is a atrial heart septal defect
Evidence codes: IEA electronic annotation

Associated genes (2):
- Ccn1 (cellular communication network factor 1): implicated via orthology, IEA based on Ccn1 (Mmu)
- Ntf3 (neurotrophin 3): implicated via orthology, IEA based on Ntf3 (Mmu)
